Compounds and their targets, DGIdb
Organism: Homo sapiens

[SAR,D-PHE8,DES-ARG9]BRADYKININ: BDKRB1 (agonist; GuideToPharmacology)
D-LYS0-[DES-ARG10]KALLIDIN: BDKRB1 (agonist; GuideToPharmacology)
LYS-KALLIDIN: BDKRB1 (agonist; GuideToPharmacology)
T-KININ: BDKRB1 (agonist; GuideToPharmacology)
[DES-PHE9,DES-ARG10]KALLIDIN: BDKRB1 (agonist; GuideToPharmacology)
[D-LYS1,DES-ARG10]KALLIDIN: BDKRB1 (agonist; GuideToPharmacology)
NG29: BDKRB1 (agonist; GuideToPharmacology)
[3H]LYS-[DES-ARG9]BK: BDKRB1 (agonist; GuideToPharmacology)
[DES-ARG11]T-KININ: BDKRB1 (agonist; GuideToPharmacology)
[DES-PRO8,DES-PHE9,DES-ARG10]KALLIDIN: BDKRB1 (agonist; GuideToPharmacology)
[DES-ARG9]BRADYKININ: BDKRB1 (agonist; GuideToPharmacology); BDKRB2 (agonist; GuideToPharmacology)
MET-LYS-BRADYKININ: BDKRB1 (agonist; GuideToPharmacology); BDKRB2 (agonist; GuideToPharmacology)
MK0686: BDKRB1 (inhibitor; ChEMBL)
BI113823: BDKRB1 (inhibitor; ChEMBL)
SAFOTIBANT: BDKRB1 (inhibitor; ChEMBL, TTD)
CHROMAN 28: BDKRB1 (inhibitor; GuideToPharmacology)
PS020990: BDKRB1 (inhibitor; GuideToPharmacology)
COMPOUND 11 [PMID: 12812482]: BDKRB1 (inhibitor; GuideToPharmacology)
[125I]HPP-DESARG10HOE140: BDKRB1 (inhibitor; GuideToPharmacology)
B-9958: BDKRB1 (inhibitor; GuideToPharmacology)
B-10356: BDKRB1 (inhibitor; GuideToPharmacology)
SSR240612: BDKRB1 (inhibitor; GuideToPharmacology)
[LEU9,DES-ARG10]KALLIDIN: BDKRB1 (inhibitor; GuideToPharmacology)
COMPOUND 12 [PMID: 12723943]: BDKRB1 (inhibitor; GuideToPharmacology)
B-9858: BDKRB1 (inhibitor; GuideToPharmacology)
NVP-SAA164: BDKRB1 (inhibitor; GuideToPharmacology)
[DES-ARG10]ICATIBANT: BDKRB1 (inhibitor; GuideToPharmacology)
R-954: BDKRB1 (inhibitor; GuideToPharmacology)
AC-LYS-[MEALA6,LEU8,DES-ARG9]BRADYKININ: BDKRB1 (inhibitor; GuideToPharmacology)
[3H]LYS-[LEU8][DES-ARG9]BK: BDKRB1 (inhibitor; GuideToPharmacology)
R-715: BDKRB1 (inhibitor; GuideToPharmacology)
[LEU8,DES-ARG9]BRADYKININ: BDKRB1 (inhibitor; GuideToPharmacology)
NPC 18565: BDKRB1 (inhibitor; GuideToPharmacology); BDKRB2 (inhibitor; GuideToPharmacology)
JMV1431: BDKRB1 (inhibitor; GuideToPharmacology); BDKRB2 (inhibitor; GuideToPharmacology)
DELTIBANT: BDKRB2 (TTD)
LABRADIMIL: BDKRB2 (agonist; ChEMBL, GuideToPharmacology)
[HYP3,TYR(ME)8]BK: BDKRB2 (agonist; GuideToPharmacology)
[TYR8]BRADYKININ: BDKRB2 (agonist; GuideToPharmacology)
FR191413: BDKRB2 (agonist; GuideToPharmacology)
FR190997: BDKRB2 (agonist; GuideToPharmacology)
